Organism: Rattus norvegicus
Source: Rat Genome Database disease ontology annotations
Evidence codes: ISO sequence orthology

Genes annotated directly (1):
- Bub1b (BUB1 mitotic checkpoint serine/threonine kinase B): ISO from OMIM; ISO from ClinVar PMID:24033266

Disease: Premature Chromatid Separation Trait
Identifier: DOID:9007183
Synonyms: PCS; TOTAL PREMATURE CHROMATID SEPARATION TRAIT
Parent terms: is a Chromosome Aberrations
